# COFS syndrome ORPHA:1466

Organism: Homo sapiens
Source: Enrichr library Orphanet Augmented 2021
Set type: genes associated with a disease
Resource: http://www.orphadata.org/

Genes (104):
CCDC134, INKA1, PMS2P3, ERCC5, PHB1P9, ADAMTS6, SLC9A5, DPP9, FCHSD1, SLC12A4, KRT34, MSN, NF2, RPS11P5, ERCC1, CEP164, EPGN, ARHGEF1, TSSK4, ASXL1, ITGA5, PNKP, RUNX1, MYO9B, ERCC2,
PIEZO1, ZNF324B, NLRP10, RIN1, FLII, DTX2P1, TOP3B, ADCY7, SLC39A13, RPTOR, AC004231, NUTM2G, NUTM2B, GOLGA8Q, AHRR, TYK2, AC006014, EMP3, PORCN, RBM19, PLEKHG4, NUTM2A, C10orf55, STAG3L1, EPG5,
MAD1L1, DNAJC17, DGKA, SRRM5, HDAC7, KRI1, IKBKB, P3H1, ERCC6, LRRC37A17P, ZNF575, C22orf23, C8orf58, GYS1, SLFNL1, MYH9, PLEC, PIDD1, ABCC10, SMARCAL1, FXYD5, ZNF526, TBC1D3B, SLC35G6, FLNA,
XPC, GAPDHS, CUL9, FANCE, ZNF324, HMGXB3, ATP8B3, CDAN1, PLK3, DUSP8P5, GOLGA8R, ATRIP, CNPY4, MMS19, INSYN2B, ATF6B, MAN1B1, DDB2, NUDT13, CARS2, PML, POLH, CEP250, SPDYE15, PHLDB3,
MAPKBP1, AC004985, POLM, IL11RA
